microRNA set: GO0008486 diphosphoinositol polyphosphate diphosphatase activity
Species: Homo sapiens
Database: miEAA, miRWalk GO mature

microRNAs (5):
- hsa-let-7f-5p
- hsa-let-7a-5p
- hsa-miR-16-5p
- hsa-miR-766-3p
- hsa-miR-30c-5p
